ADRB2 (Homo sapiens): relations recorded in curated interaction databases

ADRB2 interacts with ABCA7 (IntAct/BioGRID) [PMID 28298427]; ACTG1 (BioGRID) [PMID 23798571]; ADCY3 (BioGRID) [PMID 24561123]; ADGRG1 (BioGRID) [PMID 24561123]; ADORA1 (IntAct) [PMID 23291003]; ADRB1 (BioGRID) [PMID 21614075]; ADRB3 (HPRD) [PMID 15123695]; AIFM1 (BioGRID) [PMID 23798571]; AKAP12 (BioGRID/HPRD) [PMID 9880537, 11309381]; AKAP5 (HPRD) [PMID 10753752]; ALDH18A1 (BioGRID) [PMID 23798571]; ALDOA (BioGRID) [PMID 24561123]; AMFR (BioGRID) [PMID 23798571]; AP2A1 (BioGRID) [PMID 28388416]; AP2B1 (BIND/BioGRID) [PMID 16094730, 28388416]; AP2M1 (BioGRID) [PMID 28388416]; ARF4 (BioGRID) [PMID 24561123]; ARHGAP5 (BioGRID) [PMID 24561123]; ARHGDIA (BioGRID) [PMID 24561123]; ARR3 (HPRD) [PMID 11877451]; ARRB1 (HPRD) [PMID 16407241, 18544533]; ARRB2 (BIND/IntAct/DIP/BioGRID/HPRD) [PMID 16093556, 17148612, 17666399, 18544533, 23208550, 24561123 and 3 more]; ARRDC1 (BioGRID) [PMID 21982743, 24561123]; ARRDC3 (IntAct/BioGRID) [PMID 20559325, 21982743, 23208550, 23236378, 25220262, 27226565]; ARRDC4 (BioGRID) [PMID 21982743].
ADRB2 interacts with ARV1 (IntAct/BioGRID) [PMID 28298427]; ATP1A1 (BioGRID) [PMID 23798571]; ATP1B3 (BioGRID) [PMID 23798571]; ATP2A2 (BioGRID) [PMID 23798571]; ATP2B4 (BioGRID) [PMID 23798571]; ATP5F1A (BioGRID) [PMID 23798571]; ATP5F1B (BioGRID) [PMID 23798571]; ATP5F1C (BioGRID) [PMID 23798571]; ATP5IF1 (IntAct) [PMID 32814053]; ATP5PO (BioGRID) [PMID 23798571]; ATP6V0B (IntAct/BioGRID) [PMID 28298427]; ATP6V0D1 (IntAct/BioGRID) [PMID 28298427]; BACE1 (IntAct/BioGRID) [PMID 28298427]; BAZ2A (IntAct/BioGRID) [PMID 28298427]; BECN2 (BioGRID) [PMID 23954414]; BRPF3 (IntAct) [PMID 32814053]; BRWD1 (IntAct) [PMID 32814053]; BSG (IntAct/BioGRID) [PMID 28298427]; C1QA (BIND) [PMID 16093556]; C1QBP (BioGRID) [PMID 23798571]; CALM1 (BioGRID) [PMID 23798571]; CALM2 (BioGRID) [PMID 23798571]; CALM3 (BioGRID) [PMID 23798571]; CANX (BioGRID) [PMID 23798571]; CAPNS1 (BioGRID) [PMID 23798571].
ADRB2 interacts with CAV3 (IntAct/BioGRID) [PMID 21362625, 28298427]; CCDC158 (IntAct) [PMID 32814053]; CCKBR (IntAct/BioGRID) [PMID 24561123, 28298427]; CCND2 (IntAct/BioGRID) [PMID 28298427]; CD4 (BioGRID) [PMID 24561123]; CD68 (BioGRID) [PMID 24561123]; CD81 (BioGRID) [PMID 24561123]; CD9 (BioGRID) [PMID 24561123]; CEACAM1 (BioGRID) [PMID 24561123]; CENPB (IntAct/BioGRID) [PMID 28298427]; CLASP2 (IntAct/BioGRID) [PMID 28298427]; CLGN (BioGRID) [PMID 23798571]; CLPTM1L (IntAct/BioGRID) [PMID 28298427]; CLTA (BioGRID) [PMID 28388416]; CLTC (BioGRID) [PMID 12163475, 23236378, 28388416]; CNBP (IntAct) [PMID 17353931]; CNN1 (BioGRID) [PMID 24561123]; CNNM3 (BioGRID) [PMID 23798571]; CNR1 (IntAct) [PMID 20590567]; CRYM (IntAct/BioGRID) [PMID 28298427]; CSK (HPRD) [PMID 11278940]; CUL2 (BioGRID) [PMID 19584355]; DAD1 (BioGRID) [PMID 23798571]; DCAF10 (IntAct/BioGRID) [PMID 28298427]; DCLRE1A (IntAct/BioGRID) [PMID 28298427].
ADRB2 interacts with DLAT (BioGRID) [PMID 23798571]; DNAJB11 (BioGRID) [PMID 23798571]; DNAJC14 (IntAct/BioGRID) [PMID 28298427]; DRD4 (BioGRID) [PMID 22759790]; DSG2 (BioGRID) [PMID 23798571]; E2F8 (IntAct) [PMID 32814053]; ECPAS (BioGRID) [PMID 23798571]; EEA1 (BioGRID) [PMID 15944737]; EEF1A1 (BioGRID) [PMID 23798571]; EEF1B2 (BioGRID) [PMID 23798571]; EEF1D (BioGRID) [PMID 23798571]; EEF1DP3 (IntAct) [PMID 32814053]; EEF1G (BioGRID) [PMID 23798571]; EEF2 (BioGRID) [PMID 23798571]; EGLN3 (BioGRID) [PMID 19584355]; EIF2B1 (BIND/IntAct/BioGRID/HPRD) [PMID 9235896]; EIF4A1 (BioGRID) [PMID 23798571]; ELL2 (IntAct) [PMID 32814053]; ELOC (BioGRID) [PMID 19584355]; ERAP1 (BioGRID) [PMID 35192681]; ERBB2 (BioGRID) [PMID 22564389]; ERLIN2 (BioGRID) [PMID 23798571]; ETFB (BioGRID) [PMID 23798571]; EZH2 (IntAct) [PMID 32814053]; F8 (BioGRID) [PMID 17666399].
ADRB2 interacts with FAM162A (BioGRID) [PMID 23798571]; FBXO17 (IntAct/BioGRID) [PMID 28298427]; FKBP8 (BioGRID) [PMID 23798571]; FLNA (BioGRID) [PMID 23798571]; GAPDH (BioGRID) [PMID 23798571]; GBP5 (IntAct/BioGRID) [PMID 28298427]; GCDH (BioGRID) [PMID 23798571]; GFM1 (BioGRID) [PMID 23798571]; GJC2 (IntAct/BioGRID) [PMID 28298427]; GMPR2 (BioGRID) [PMID 24561123]; GNA11 (HPRD) [PMID 7797501]; GNA14 (HPRD) [PMID 7797501]; GNA15 (HPRD) [PMID 7608160]; GNAI1 (BioGRID) [PMID 22759790]; GNAI2 (BioGRID) [PMID 15782186]; GNAI3 (BioGRID) [PMID 23798571]; GNAS (IntAct/BioGRID) [PMID 12036966, 15782186, 23798571, 28388416, 28734930]; GNAT2 (BioGRID) [PMID 24561123]; GNB1 (BioGRID) [PMID 15782186, 23798571, 28388416]; GNB2 (BioGRID) [PMID 23798571]; GNB4 (BioGRID) [PMID 23798571]; GNG12 (BioGRID) [PMID 23798571]; GNG2 (BioGRID) [PMID 15782186]; GNL3L (BioGRID) [PMID 24561123]; GOLGB1 (IntAct/BioGRID) [PMID 28298427].
ADRB2 interacts with GPR37 (IntAct/BioGRID) [PMID 24561123, 28298427]; GPRASP1 (HPRD) [PMID 15452121]; GPRC5B (BioGRID) [PMID 24561123]; GRB2 (IntAct/BioGRID/HPRD) [PMID 9830057]; GRIA3 (BioGRID) [PMID 24561123]; GRK1 (BioGRID) [PMID 8672451]; GRK2 (BioGRID) [PMID 8672451, 11309381, 14654844]; GRK3 (BioGRID) [PMID 8672451]; GRK4 (BioGRID) [PMID 8672451]; GRK5 (BioGRID/HPRD) [PMID 8662852, 8672451]; GRK6 (BioGRID/HPRD) [PMID 8672451, 9819198, 24561123]; GTF2B (IntAct/BioGRID) [PMID 28298427]; GUSBP1 (IntAct) [PMID 32814053]; HADHB (BioGRID) [PMID 23798571]; HDAC6 (BioGRID) [PMID 24561123]; HGS (BioGRID) [PMID 15944737, 23236378]; HLA-B (BioGRID) [PMID 23798571]; HLA-C (BioGRID) [PMID 23798571]; HNF4A (BIND) [PMID 14988562]; HNRNPA2B1 (BioGRID) [PMID 23798571]; HNRNPF (BioGRID) [PMID 23798571]; HNRNPH1 (BioGRID) [PMID 23798571]; HNRNPK (IntAct/BioGRID) [PMID 23798571, 28298427]; HNRNPU (BioGRID) [PMID 23798571]; HS2ST1 (IntAct/BioGRID) [PMID 28298427].
ADRB2 interacts with HSD17B12 (BioGRID) [PMID 23798571]; HSD17B4 (BioGRID) [PMID 23798571]; HSDL2 (BioGRID) [PMID 23798571]; HSP90B1 (BioGRID) [PMID 23798571]; HSPA1A (BioGRID) [PMID 23798571]; HSPA1B (BioGRID) [PMID 23798571]; HSPA5 (BioGRID) [PMID 23798571]; HSPA7 (BioGRID) [PMID 23798571]; HSPA9 (BioGRID) [PMID 23798571]; HSPD1 (BioGRID) [PMID 23798571]; HTR2C (IntAct) [PMID 15518545, 30157263]; HTR4 (IntAct/HPRD) [PMID 15896782]; IDH2 (BioGRID) [PMID 23798571]; IDH3A (BioGRID) [PMID 23798571]; IDH3B (BioGRID) [PMID 23798571]; IDH3G (BioGRID) [PMID 23798571]; IL1B (HPRD) [PMID 11238007]; IL6R (BioGRID) [PMID 24561123]; ILVBL (BioGRID) [PMID 23798571]; IMMT (BioGRID) [PMID 23798571]; INSR (HPRD) [PMID 8557631]; ITCH (IntAct/BioGRID/HPRD) [PMID 18544533, 23236378]; JKAMP (BioGRID) [PMID 23798571]; KCNE1 (BioGRID) [PMID 24561123]; KCNJ3 (BioGRID) [PMID 12297500].
ADRB2 interacts with KCNJ5 (IntAct/BioGRID) [PMID 12297500, 28298427]; KCNJ6 (IntAct/BioGRID/HPRD) [PMID 12297500, 28298427]; KCNJ9 (HPRD) [PMID 12297500]; KCTD13 (IntAct/BioGRID) [PMID 24561123, 28298427]; KLC1 (IntAct/BioGRID) [PMID 28298427]; KPNB1 (BioGRID) [PMID 23798571]; KRT1 (BioGRID) [PMID 23798571]; KRT10 (BioGRID) [PMID 23798571]; KRT2 (BioGRID) [PMID 23798571]; KRT5 (BioGRID) [PMID 23798571]; KRT9 (BioGRID) [PMID 23798571]; LAMP2 (IntAct) [PMID 19424180]; LMNB1 (BioGRID) [PMID 23798571]; LONP1 (BioGRID) [PMID 23798571]; LRATD2 (IntAct/BioGRID) [PMID 28298427]; LRPPRC (BioGRID) [PMID 23798571]; MAGI3 (IntAct) [PMID 20353789]; MAP1LC3B (BioGRID) [PMID 25666616]; MAPK1 (HPRD) [PMID 17666399]; MAPK14 (BioGRID) [PMID 23798571]; MAPK8IP2 (BioGRID) [PMID 24561123]; MARCHF2 (BioGRID) [PMID 23166351]; MBOAT2 (IntAct/BioGRID) [PMID 28298427]; MBP (IntAct/BioGRID) [PMID 28298427]; MCAM (BioGRID) [PMID 24561123].
ADRB2 interacts with MCCC2 (BioGRID) [PMID 23798571]; MDM2 (BioGRID/HPRD) [PMID 11588219, 18544533]; MFSD12 (IntAct/BioGRID) [PMID 28298427]; MFSD2A (IntAct/BioGRID) [PMID 28298427]; MGLL (IntAct/BioGRID) [PMID 28298427]; MITF (IntAct/BioGRID) [PMID 28298427]; MOG (IntAct/BioGRID) [PMID 28298427]; MRPL12 (BioGRID) [PMID 23798571]; MSR1 (IntAct/BioGRID) [PMID 28298427]; MTHFD1 (BioGRID) [PMID 23798571]; MTHFD1L (BioGRID) [PMID 23798571]; MYLK2 (BioGRID) [PMID 23798571]; NAT14 (IntAct/BioGRID) [PMID 28298427]; NCOR2 (IntAct/BioGRID) [PMID 28298427]; NDUFA4 (BioGRID) [PMID 23798571]; NDUFA5 (BioGRID) [PMID 23798571]; NDUFS2 (BioGRID) [PMID 23798571]; NDUFS3 (BioGRID) [PMID 23798571]; NDUFV1 (BioGRID) [PMID 23798571]; NEDD4 (BioGRID/HPRD) [PMID 18544533, 20559325, 23166351]; NHERF1 (BIND/IntAct/BioGRID/HPRD) [PMID 9560162, 9671706, 11526121, 11882663, 12621035, 28388416]; NHERF2 (BIND/BioGRID/HPRD) [PMID 9671706, 23798571]; NIPAL2 (IntAct/BioGRID) [PMID 28298427]; NOS1 (HPRD) [PMID 12184796]; NPLOC4 (BioGRID) [PMID 23798571].
ADRB2 interacts with NPTX1 (IntAct/BioGRID) [PMID 28298427]; NSF (BioGRID) [PMID 23798571]; NUP155 (BioGRID) [PMID 23798571]; NUP210 (BioGRID) [PMID 23798571]; NUP93 (BioGRID) [PMID 23798571]; OAT (BioGRID) [PMID 23798571]; OBP2A (IntAct/BioGRID) [PMID 28298427]; OPRD1 (BioGRID/HPRD) [PMID 11278447]; PARP11 (IntAct) [PMID 32814053]; PC (BioGRID) [PMID 23798571]; PCBP1 (BioGRID) [PMID 23798571]; PCBP2 (BioGRID) [PMID 23798571]; PDHA1 (BioGRID) [PMID 23798571]; PDHB (BioGRID) [PMID 23798571]; PDIA6 (BioGRID) [PMID 23798571]; PGRMC1 (BioGRID) [PMID 23798571]; PHB1 (BioGRID) [PMID 23798571]; PHB2 (BioGRID) [PMID 23798571]; PLA2G2D (BioGRID) [PMID 24561123]; PON2 (BioGRID) [PMID 23798571]; PPP3CA (BioGRID) [PMID 9880537]; PRDX1 (IntAct/BioGRID) [PMID 28298427]; PRKCD (HPRD) [PMID 1848190]; PRKDC (BioGRID) [PMID 23798571]; PRNP (IntAct/BioGRID) [PMID 28298427].
ADRB2 interacts with PSMD2 (BioGRID) [PMID 23798571]; PTGDS (IntAct/BioGRID) [PMID 28298427]; PTGER1 (BioGRID) [PMID 16670773]; PTGES2 (IntAct/BioGRID) [PMID 28298427]; RAB14 (IntAct/BioGRID) [PMID 28298427]; RAB18 (BioGRID) [PMID 23798571]; RAB27A (BioGRID) [PMID 24561123]; RAB3A (BioGRID) [PMID 24561123]; RACK1 (BioGRID) [PMID 23798571, 24561123]; RAN (BioGRID) [PMID 23798571, 24561123]; RANBP2 (BioGRID) [PMID 23798571]; RAP2C (BioGRID) [PMID 24561123]; REL (IntAct/BioGRID) [PMID 24722188]; RGR (IntAct/BioGRID) [PMID 28298427]; RGS10 (BioGRID) [PMID 24561123]; RGS11 (BioGRID) [PMID 24561123]; RGS17 (BioGRID) [PMID 24561123]; RGS2 (BioGRID) [PMID 24561123]; RGS20 (BioGRID) [PMID 24561123]; RGS5 (BioGRID) [PMID 24561123]; RGS8 (BioGRID) [PMID 24561123]; RGS9 (BioGRID) [PMID 24561123]; RHOD (BioGRID) [PMID 24561123]; RIOX1 (IntAct/BioGRID) [PMID 28298427]; RNF138 (IntAct) [PMID 32814053].
ADRB2 interacts with RNF208 (IntAct) [PMID 32814053]; RNF41 (BioGRID) [PMID 24561123]; RNF5 (BioGRID) [PMID 23798571]; RPLP1 (BioGRID) [PMID 23798571]; RPN1 (BioGRID) [PMID 23798571]; RPN2 (BioGRID) [PMID 23798571]; RPS5 (BioGRID) [PMID 23798571]; RTN1 (IntAct/BioGRID) [PMID 28298427]; SACS (IntAct/BioGRID) [PMID 28298427]; SEC22B (BioGRID) [PMID 23798571]; SEC61A1 (BioGRID) [PMID 23798571]; SENP3 (IntAct/BioGRID) [PMID 28298427]; SERPINH1 (BioGRID) [PMID 23798571]; SHMT2 (BioGRID) [PMID 23798571]; SI (IntAct/BioGRID) [PMID 28298427]; SLC1A5 (BioGRID) [PMID 23798571]; SLC25A10 (BioGRID) [PMID 23798571]; SLC25A11 (BioGRID) [PMID 23798571]; SLC25A13 (BioGRID) [PMID 23798571]; SLC25A3 (BioGRID) [PMID 23798571]; SLC25A5 (BioGRID) [PMID 23798571]; SLC25A6 (BioGRID) [PMID 23798571]; SLC37A1 (IntAct/BioGRID) [PMID 28298427]; SLC39A14 (BioGRID) [PMID 23798571]; SLC39A4 (IntAct/BioGRID) [PMID 28298427].
ADRB2 interacts with SLC52A2 (IntAct/BioGRID) [PMID 24561123, 28298427]; SLIRP (BioGRID) [PMID 23798571]; SNCA (IntAct/BioGRID) [PMID 28298427]; SNCG (BioGRID) [PMID 24561123]; SNW1 (IntAct) [PMID 32814053]; SNX27 (BioGRID) [PMID 28388416]; SPTBN2 (IntAct/BioGRID) [PMID 28298427]; SPTLC1 (BioGRID) [PMID 23798571]; SRC (IntAct/BioGRID/HPRD) [PMID 11013230, 17170700]; SRPRB (BioGRID) [PMID 23798571]; SSR4 (BioGRID) [PMID 23798571]; STAT3 (BioGRID) [PMID 24561123]; STAT4 (BioGRID) [PMID 24561123]; STOM (BioGRID) [PMID 23798571]; SV2A (BioGRID) [PMID 23798571]; SYNJ2BP (BioGRID) [PMID 23798571]; TARDBP (BioGRID) [PMID 23798571]; TCTA (IntAct/BioGRID) [PMID 28298427]; TEX35 (IntAct) [PMID 32814053]; TFAP2A (BioGRID) [PMID 12163475]; TFRC (BioGRID) [PMID 23798571]; TIMM50 (BioGRID) [PMID 23798571]; TM9SF3 (BioGRID) [PMID 23798571]; TMCC2 (IntAct/BioGRID) [PMID 28298427]; TMEM144 (IntAct/BioGRID) [PMID 28298427].
ADRB2 interacts with TMEM187 (IntAct/BioGRID) [PMID 28298427]; TMEM259 (IntAct/BioGRID) [PMID 23798571, 28298427]; TMEM33 (BioGRID) [PMID 23798571]; TMEM61 (IntAct) [PMID 32814053]; TMUB1 (BioGRID) [PMID 23798571]; TMX1 (BioGRID) [PMID 23798571]; TOMM70 (BioGRID) [PMID 23798571]; TPTE (IntAct/BioGRID) [PMID 28298427]; TRAF1 (BioGRID) [PMID 23798571]; TSG101 (BioGRID) [PMID 24561123]; TSHR (BioGRID) [PMID 24561123]; TSPAN7 (IntAct/BioGRID) [PMID 28298427]; TTN (BioGRID) [PMID 23798571]; TUBB (BioGRID) [PMID 23798571]; TUBB2A (BioGRID) [PMID 23798571]; TUFM (BioGRID) [PMID 23798571]; UBB (BioGRID) [PMID 23798571]; UBC (IntAct/BioGRID) [PMID 19424180, 23798571]; UBXN8 (BioGRID) [PMID 23798571]; UCHL1 (BioGRID) [PMID 19477270]; UFD1 (BioGRID) [PMID 23798571]; UQCRC2 (BioGRID) [PMID 23798571]; USP20 (BioGRID) [PMID 23166351, 25666616]; USP33 (IntAct/BioGRID) [PMID 19424180, 23166351, 35192681]; UST (IntAct/BioGRID) [PMID 28298427].
ADRB2 interacts with VAPA (IntAct/BioGRID) [PMID 24561123, 28298427]; VCP (BioGRID) [PMID 23798571, 27887991]; VDAC1 (BioGRID) [PMID 24561123]; VDAC2 (BioGRID) [PMID 23798571, 24561123]; VEGFB (BioGRID) [PMID 24561123]; VHL (BioGRID) [PMID 19584355]; VIRMA (BioGRID) [PMID 29507755]; VPS26A (BioGRID) [PMID 28388416]; VPS29 (BioGRID) [PMID 28388416]; VPS35 (BioGRID) [PMID 28388416]; WNK1 (BioGRID) [PMID 24561123]; YIPF5 (IntAct/BioGRID) [PMID 28298427]; YWHAQ (IntAct/BioGRID) [PMID 28298427]; ZNF25 (IntAct/BioGRID) [PMID 28298427]; ZNF254 (IntAct/BioGRID) [PMID 28298427].
ADRB2 is in a complex with AKAP5 (CORUM) [PMID 15141163]; CFTR (CORUM) [PMID 12502786]; KCNMA1 (CORUM) [PMID 15141163]; NHERF1 (CORUM) [PMID 12502786].